Organism: Mus musculus
Source: Rat Genome Database disease ontology annotations
Evidence codes: IAGP association of genotype and phenotype; ISO sequence orthology

Genes annotated directly (2):
- Tpm1 (tropomyosin 1, alpha): IAGP from MouseDO; ISO from CTD; ISO from OMIM; 1 more
- Med12 (mediator complex subunit 12): ISO from ClinVar PMID:28492532

Disease: dilated cardiomyopathy 1Y
A dilated cardiomyopathy that has material basis in mutation in the TPM1 gene on chromosome 15q22.1.
Identifier: DOID:0110457
Synonyms: CMD1Y
Parent terms: is a autosomal dominant disease; is a dilated cardiomyopathy
